Organism: Gallus gallus
Source: Gene Ontology annotations
Aspect: biological process
Evidence codes: IEA electronic annotation; ISS sequence or structural similarity

Genes annotated directly (2):
- MYOD1 (myogenic differentiation 1): involved in, IEA; ISS
- LARP7 (La ribonucleoprotein domain family member 7): involved in, IEA

GO term: positive regulation of snRNA transcription by RNA polymerase II
Any process that activates or increases the frequency, rate or extent of snRNA transcription mediated by RNA polymerase II.
Identifier: GO:1905382
Synonyms: positive regulation of snRNA transcription from Pol II promoter; positive regulation of snRNA transcription from RNA polymerase II promoter; up regulation of snRNA transcription from Pol II promoter; up regulation of snRNA transcription from RNA polymerase II promoter; up-regulation of snRNA transcription from Pol II promoter; up-regulation of snRNA transcription from RNA polymerase II promoter
Parent terms: is a positive regulation of transcription by RNA polymerase II; is a regulation of snRNA transcription by RNA polymerase II
Regulates: positively regulates snRNA transcription by RNA polymerase II
